90417-38-2
Homo sapiens, DSigDB

Evidence: PubChem bioassay activity

Targets (4):
- CYP2C9 (cytochrome P450 family 2 subfamily C member 9): Potency 3.9811 uM
- CYP1A2 (cytochrome P450 family 1 subfamily A member 2)
- CYP2D6 (cytochrome P450 family 2 subfamily D member 6 (gene/pseudogene)): Potency 12.5893 uM
- CYP2C19 (cytochrome P450 family 2 subfamily C member 19): Potency 0.3981 uM
